GO term: regulation of telomere maintenance via telomere lengthening
Species: Xenopus tropicalis
Database: Gene Ontology annotations
Description: Any process that modulates the frequency, rate or extent of telomere maintenance via telomere lengthening.
Identifier: GO:1904356
Parent terms: is a regulation of telomere maintenance
Regulates: regulates telomere maintenance via telomere lengthening
Child terms with annotated genes: regulation of telomere maintenance via telomerase (5); negative regulation of telomere maintenance via telomere lengthening (2); positive regulation of telomere maintenance via telomere lengthening (1)
Aspect: biological process
Evidence codes: IBA biological aspect of ancestor

Genes annotated directly (1):
- tinf2 (TERF1 (TRF1)-interacting nuclear factor 2): involved in, IBA

Further genes annotated to more specific terms (5):
- acd (ACD shelterin complex subunit and telomerase recruitment factor)
- atm (ATM serine/threonine kinase)
- pot1 (protection of telomeres 1)
- ten1 (TEN1 CST complex subunit)
- terf2 (telomeric repeat binding factor 2)
